Organism: Homo sapiens
Source: Enrichr library ARCHS4 Kinases Coexp
Set type: genes whose expression correlates most with the named gene across public RNA-seq samples
Resource: http://amp.pharm.mssm.edu/archs4

Genes (299):
A1CF, ABCA10, ABCA5, ABCA6, ABCA8, ABHD15, ABLIM1, AC013461.1, AC080125.1, ACACB, ACADVL, ACTN2, ACVR1C, ADH1B, ADIPOQ, ADPRHL1, AGA, AKAIN1, ALDH1A1, ALPK3, ANKH, ANKRD49, ANXA7, AOC3, AP000925.2,
AQP7, ARFGEF3, ASAH1, ASPH, ATP6AP2, BABAM2, BMPR1AP2, C10orf71, C14orf180, C1QTNF1, C2CD4A, C2CD4B, CACNB2, CADPS, CASQ2, CD36, CD46, CFC1, CFC1B, CH17-472G23.4, CHGA, CHGB, CILP, CKMT2, CLIC5,
CLU, CMYA5, CNNM1, CNTN1, CNTN4, COX7A1, CPE, CPNE8, CRYAB, CRYBA2, CSRP3, CTD-2522E6.4, CYSTM1, DEPP1, DES, DNAJC12, DUSP3, DYNLT3, ECHDC3, EDN3, ELAPOR1, ELL2, EML5, ENPP2, EPB41L4B,
ERLN, ERO1B, ETFDH, F10, F8, FABP3, FABP4, FAM167A, FAM47E-STBD1, FAP, FBXO40, FFAR1, FHL1, FKBP5, FNDC3A, FP325317.1, FYCO1, FZD4, GAD2, GALNT15, GC, GCH1, GLS, GPD1, GPD1L,
GPIHBP1, GPR119, GPX3, GYG1, HADHB, HCFC2, HHATL, HIGD1A, HRC, HSD17B12, HSPB6, HSPB7, HSPB8, IGIP, IL1R1, IL6ST, ISL1, ITGA7, KBTBD4, KCNA5, KCNJ6, KCNJ8, KCNK16, KCTD12, KIF1C,
KLF15, KLF9, LAMA2, LDB3, LDHD, LIMCH1, LMCD1, LMOD2, LOXL4, LPGAT1, LPL, LRP11, LYVE1, MAFB, MAN1A1, MAOA, MAOB, MB, MBNL2, MBOAT4, MEI4, MLIP, MOB1B, MTUS1, MTUS2,
MUC13, MYBPC3, MYH7, MYL2, MYL3, MYO18B, MYO5BP2, MYOM1, MYOM2, MYOM3, MYOZ2, MYPN, MYZAP, NAA20, NDUFS1, NFIL3, NMRK2, NOSTRIN, NPAS2, NPNT, NPPA, NPTN, NPY6RP, NRAP, OBSCN,
PALLD, PALM2AKAP2, PALMD, PAM, PAPPA2, PAPSS2, PARM1, PATJ, PAX6, PCK1, PCSK2, PDE3A, PDE3B, PDE4DIP, PDLIM5, PEMT, PER2, PERM1, PGM1, PGM5, PHKG1, PLCXD3, PLIN1, PLN, PLSCR4,
POPDC2, PPARGC1A, PPME1, PPP1R1A, PRDX3P4, PRKAA2, PRXL2C, PTPRM, PTPRN, QPCT, RAB3GAP1, RBM20, RETREG1, RFX6, RGS17, RGS4, RHOQ, RNF128, RP11-136C24.3, RP11-278J20.2, RP11-359M6.2, RP11-385J1.3, RP11-430C7.2, RP11-460G11.2, RP5-1047A19.6,
RYR2, S100A1, SAR1B, SCARA5, SCARB2, SCG2, SCG5, SCGN, SEL1L, SGMS1, SGMS2, SH3D19, SIK2, SIM1, SLC25A4, SLC2A13, SLC2A3P2, SLC30A8, SLC38A4, SLC39A9, SLC7A14, SLC7A2, SMOC2, SMPD1, SORBS1,
SRL, SSR4, SSTR3, STBD1, STYXL2, SUOX, SVIL, SYNGR4, SYNM, SYNPO, SYNPO2, SYNPO2L, TACC1, TACC2, TCAP, TENT5A, THBS4, TM4SF4, TMED5, TMEM176A, TMEM176B, TMEM236, TMEM59, TMOD1, TNNC1,
TNNI3, TNNT2, TNS1, TNS2, TNXB, TOM1L1, TPD52, TRIM54, TRIM63, TTC39A, TTN, TTR, TUSC3, UBR3, UCN3, UNC45B, USH1C, VLDLR, WI2-1896O14.1, XIRP1, ZBTB41, ZBTB47, ZNF331, ZNF717

Gene set: PDK4 human kinase ARCHS4 coexpression
